Ectonucleoside triphosphate diphosphohydrolase 3 (ENTPD3)
Therapeutic Target Database, clinical trial target

Gene: ENTPD3
Synonyms: NTPDase 3; CD39 antigen-like 3; Ecto-ATP diphosphohydrolase 3; Ecto-ATPDase 3; Ecto-ATPase 3; Ecto-apyrase 3; HB6
EC number: EC 3.6.1.5
Function: Has a threefold preference for the hydrolysis of ATP over ADP. {ECO:0000269|PubMed:10231536, ECO:0000269|PubMed:11300774}.

Drugs by highest clinical status
Phase 1: AZD3366
